Disease: hereditary spastic paraplegia 31
Species: Xenopus laevis
Database: Alliance of Genome Resources disease annotations
Description: A hereditary spastic paraplegia that has material basis in mutation in the REEP1 gene on chromosome 2p11.
Identifier: DOID:0110782
Synonyms: autosomal dominant spastic paraplegia 31; autosomal dominant spastic paraplegia type 31; SPG31
Parent terms: is a autosomal dominant disease; is a hereditary spastic paraplegia
Evidence codes: IEA electronic annotation

Associated genes (2):
- reep1.L (receptor accessory protein 1 L homeolog): implicated via orthology, IEA based on REEP1 (Hsa)
- reep1.S (receptor accessory protein 1 S homeolog): implicated via orthology, IEA based on REEP1 (Hsa)
